Organism: Homo sapiens
Source: miEAA, GO Annotations indirect mature

microRNAs (55):
- hsa-let-7a-5p
- hsa-let-7b-5p
- hsa-let-7c-5p
- hsa-let-7f-5p
- hsa-miR-100-5p
- hsa-miR-1226-3p
- hsa-miR-142-3p
- hsa-miR-15b-5p
- hsa-miR-186-5p
- hsa-miR-197-3p
- hsa-miR-216b-3p
- hsa-miR-221-3p
- hsa-miR-223-5p
- hsa-miR-25-3p
- hsa-miR-26b-5p
- hsa-miR-30a-5p
- hsa-miR-30b-5p
- hsa-miR-30c-5p
- hsa-miR-30d-5p
- hsa-miR-30e-5p
- hsa-miR-31-5p
- hsa-miR-3133
- hsa-miR-3157-3p
- hsa-miR-3171
- hsa-miR-3185
- hsa-miR-32-5p
- hsa-miR-329-3p
- hsa-miR-362-3p
- hsa-miR-3941
- hsa-miR-4495
- hsa-miR-4676-5p
- hsa-miR-4733-3p
- hsa-miR-4781-5p
- hsa-miR-4786-3p
- hsa-miR-4789-3p
- hsa-miR-484
- hsa-miR-511-3p
- hsa-miR-548a-3p
- hsa-miR-548ar-3p
- hsa-miR-548az-3p
- hsa-miR-548e-3p
- hsa-miR-548f-3p
- hsa-miR-5582-3p
- hsa-miR-568
- hsa-miR-575
- hsa-miR-651-3p
- hsa-miR-671-5p
- hsa-miR-6884-3p
- hsa-miR-6886-3p
- hsa-miR-8485
- hsa-miR-874-3p
- hsa-miR-92a-3p
- hsa-miR-92b-3p
- hsa-miR-938
- hsa-miR-944

microRNA set: calcium ion import into sarcoplasmic reticulum (GO:1990036)
